GO Molecular Function Annotations 2015
Organism: Homo sapiens
Source: Harmonizome

UTP25, ISG20, SNU13, RRP9 (u3 snorna binding; Interacting selectively and non-covalently with U3 small nucleolar RNA. (Gene Ontology, GO_0034511))
CIRBP, MRPS6, NSUN4, RPS13, UTP23 (small ribosomal subunit rrna binding; Interacting selectively and non-covalently with the small ribosomal subunit RNA (SSU rRNA), a constituent of the small ribosomal subunit. In S. cerevisiae, this is the 18S rRNA. (Gene Ontology, GO_0070181))
ECM1, GATA3, IL2, IL21, TIMM50 (interleukin-2 receptor binding; Interacting selectively and non-covalently with the interleukin-2 receptor. (Gene Ontology, GO_0005134))
POLA1, PRIM1, PRIM2, PRIMPOL (dna primase activity; Catalysis of the synthesis of a short RNA primer on a DNA template, providing a free 3'-OH that can be extended by DNA-directed DNA polymerases. Catalyzed by a DNA-directed RNA polymerase that forms a complex with alpha DNA polymerase. (Gene Ontology, GO_0003896))
DHODH, ETFDH, SDHB, SDHD (ubiquinone binding; Interacting selectively and non-covalently with ubiquinone, a quinone derivative with a tail of isoprene units. (Gene Ontology, GO_0048039))
ERCC1, ERCC4 (tfiid-class transcription factor binding; Interacting selectively and non-covalently with a basal RNA polymerase II transcription factor of the TFIID class, one of the factors involved in formation of the preinitiation complex (PIC) by RNA polymerase II and defined as a basal or general transcription factor. (Gene Ontology, GO_0001094))
HRH1, HRH3, HRH4 (histamine binding; Interacting selectively and non-covalently with histamine, a physiologically active amine, found in plant and animal tissue and released from mast cells as part of an allergic reaction in humans. (Gene Ontology, GO_0051381))
CARD8, TRIM16 (nacht domain binding; Interacting selectively and non-covalently with a NACHT (NAIP, CIITA, HET-E and TP1) domain. The NACHT domain consists of seven distinct conserved motifs, including an ATP/GTPase specific P-loop, a Mg(2+)-binding site and five more specific motifs. (Gene Ontology, GO_0032089))
SAT1 (spermidine binding; Interacting selectively and non-covalently with spermidine, N-(3-aminopropyl)-1,4-diaminobutane. (Gene Ontology, GO_0019809))
REEP1, RTP1, RTP2 (olfactory receptor binding; Interacting selectively and non-covalently with an olfactory receptor. (Gene Ontology, GO_0031849))
GSTP1, MAD2L2, MAPK8IP1, MAPK8IP3, PTK2, SPAG9 (jun kinase binding; Interacting selectively and non-covalently with JUN kinase, an enzyme that catalyzes the phosphorylation and activation of members of the JUN family. (Gene Ontology, GO_0008432))
DLG1, LIN7A, LIN7B, LIN7C (l27 domain binding; Interacting selectively and non-covalently with a L27 domain of a protein. L27 is composed of conserved negatively charged amino acids and a conserved aromatic amino acid. L27 domains can assemble proteins involved in signaling and establishment and maintenance of cell polarity into complexes by interacting in a heterodimeric manner. (Gene Ontology, GO_0097016))
ALOX5AP, PPARG, S100A8, S100A9, STX3 (arachidonic acid binding; Interacting selectively and non-covalently with arachidonic acid, a straight chain fatty acid with 20 carbon atoms and four double bonds per molecule. Arachidonic acid is the all-Z-(5,8,11,14)-isomer. (Gene Ontology, GO_0050544))
CETP, LPL (triglyceride binding; Interacting selectively and non-covalently with any triester of glycerol. (Gene Ontology, GO_0017129))
DCTPP1, HSP90AB1, MTPAP, NT5C, UGP2 (pyrimidine nucleotide binding; Interacting selectively and non-covalently with pyrimidine nucleotide, any compound consisting of a pyrimidine nucleoside esterified with (ortho)phosphate. (Gene Ontology, GO_0019103))
ADH5 (formaldehyde dehydrogenase activity; Catalysis of the reaction: formaldehyde + H(2)O + NAD(+) = formate + 2 H(+) + NADH. (Gene Ontology, GO_0018467))
AHNAK, COL4A1, EMILIN1, EMILIN2, TTN (structural molecule activity conferring elasticity; The action of a molecule that contributes to the structural integrity of a complex or assembly within or outside a cell, providing elasticity and recoiling. (Gene Ontology, GO_0097493))
RNF146 (poly-adp-d-ribose binding; Interacting selectively and non-covalently with polymeric ADP-D-ribose, a polymer that is composed of poly-ADP-D-ribose units linked through 1,2-glycosidic bonds at the ribose ring. (Gene Ontology, GO_0072572))
HIF1AN, OAZ3, RELA, SHANK1 (ankyrin repeat binding; Interacting selectively and non-covalently with an ankyrin repeat of a protein. Ankyrin repeats are tandemly repeated modules of about 33 amino acids; each repeat folds into a helix-loop-helix structure with a beta-hairpin/loop region projecting out from the helices at a 90-degree angle, and repeats stack to form an L-shaped structure. (Gene Ontology, GO_0071532))
ISG20, PRPF8, RO60 (u2 snrna binding; Interacting selectively and non-covalently with the U2 small nuclear RNA (U2 snRNA). (Gene Ontology, GO_0030620))
PARK7 (cupric ion binding; Interacting selectively and non-covalently with cupric ion, copper(2+). (Gene Ontology, GO_1903135))
GRM5 (a2a adenosine receptor binding; Interacting selectively and non-covalently with an A2A adenosine receptor. (Gene Ontology, GO_0031687))
CD1A, CD1B, CD1C, CD1D, CD1E (exogenous lipid antigen binding; Interacting selectively and non-covalently with an exogenous lipid antigen (examples include microbial lipids and glycolipids). (Gene Ontology, GO_0030884))
GAL (galanin receptor binding; Interacting selectively and non-covalently with a galanin receptor. (Gene Ontology, GO_0031763))
MEN1, MSH2, MSH3, RAD18, WRN (y-form dna binding; Interacting selectively and non-covalently with segment of DNA shaped like a Y. This shape occurs when DNA contains a region of paired double-stranded DNA on one end and a region of unpaired DNA strands on the opposite end. (Gene Ontology, GO_0000403))
GH1, HSD17B7, PRL (prolactin receptor binding; Interacting selectively and non-covalently with the prolactin receptor. (Gene Ontology, GO_0005148))
HCRT (hypocretin receptor binding; Interacting selectively and non-covalently with the hypocretin receptor. (Gene Ontology, GO_0042324))
MSH2, MSH3, XPC (heteroduplex dna loop binding; Interacting selectively and non-covalently with DNA containing a loop. A loop occurs when DNA contains a large insertion or deletion that causes a region of unpaired single-stranded DNA to loop out, while the rest of the DNA is in a paired double-stranded configuration. (Gene Ontology, GO_0000404))
HLA-F, TAP1, TAP2, TAPBP (tap binding; Interacting selectively and non-covalently with TAP protein, transporter associated with antigen processing protein. TAP protein is a heterodimeric peptide transporter consisting of the subunits TAP1 and TAP2. (Gene Ontology, GO_0046977))
MACROH2A1, MECP2 (double-stranded methylated dna binding; Interacting selectively and non-covalently with double-stranded methylated DNA. Methylation of cytosine or adenine in DNA is an important mechanism for establishing stable heritable epigenetic marks. (Gene Ontology, GO_0010385))
